Gene set: PROTEASE INHIBITOR
Species: Homo sapiens
Database: Harmonizome dataset DGIdb Drug Targets 2026
Link: https://dgidb.org/results?searchType=drug&searchTerms=PROTEASE INHIBITOR
Set type: drug
Association: protein-drug associations by data aggregation and curation
Measurement: association by data aggregation

Genes (20):
TTN, TFPI2, GPT, ITGAX, APOC3, CD27, ITPA, ST14, SLC28A2, GJA1, MYOD1, ANPEP, FCGR3B, GFAP, FCGR3A, ABCC1, SLC2A4, BCL2, ERBB2, NFE2L2
